ZZZ3 (zinc finger ZZ-type containing 3)
Homo sapiens, ChEA3, ReMap ChIP-seq library

Content: genes near the strongest ChIP-seq peaks of the factor, merged over experiments

Putative targets (431):
NR2F1, MEIS2, NR2F1-AS1, BRWD3, STX6, RPS7, ZMYM3, EPCIP-AS1, GBA1, GOLM2, PAXBP1, SNX16, RAPGEF2, SMG8, KLHDC9, FAIM, GBP3, MDGA1, HDIP1, NSD2, MIR6089, ALCAM, TARS1, ANXA2, CDKN2B-AS1,
CDKN2A, LINC00102, HCN2, NECTIN4, IFIT2, ZBTB20-AS5, MR1, GDPD1, ENTREP3, OSMR-DT, OSMR, CEP70, GGCT, LETM1, RNASEH1, RNASEH1-DT, SCAMP3, NRXN2, CDKN2B, STARD4, COLEC11, STARD4-AS1, NIT1, PFDN2, RNU6-1324P,
LINC02899, MIR29B2, MIR29C, CDKN2A-AS1, MIR3688-1, KCTD10, ZBTB20-AS4, MRPL44, BASP1-AS1, EFCAB7, TIMM9, HDAC8, NKAPD1, MECOM, VTI1A, PIH1D2, KCNJ5, UBE3B, SNRPB, MTBP, MRPL13, ZDHHC6, CPVL, KIAA0586, TNRC18,
ZNF827, GMFB, HYCC2, HOXB13, CCDC97, SLPI, DDX39B-AS1, TRDJ2, NDUFB3, INTS5, DDX39B, SNORD84, GIPR, RN7SL466P, LIFR, MAP3K8, ZNF462, MIR3185, PRAC1, PRAC2, IGFBP4, CCDC68, TRDJ4, TRDJ3, H2AZ2,
SENCR, COL12A1, H2AZ2-DT, ORC6, AMPD3, VPS35, BSG, RNU4-10P, RN7SL397P, WWC3, SERPINB5, ABCC2, ATP6V1G2-DDX39B, DIPK2A, NFKBIL1, PIEZO2, ARHGAP30, LIME1, SNORD117, RN7SKP50, MIR31HG, CAPN2, TRDC, ITPKB, MLXIP,
MIR642A, ADM, CACNA2D4, MORN3, NONO, RNF138, RN7SL488P, ATP6V1G2, RN7SL706P, CATSPERH, VPS51, PDXK, TRDJ1, GANAB, LINC01819, FLI1, RBMXL1, KYAT3, RNU6-1206P, TRDD3, LINC02322, CDC37, CFTR-AS1, PTHLH, SCYL1,
PTPN11, SMURF2, SLC2A4RG, RPL6, GOLGA7B-DT, MIR8061, GOLGA7B, CTAG1A, LILRB4, SWAP70, C11orf98, KCNA2, CSKMT, DENND2D, MIR3648-1, SNORA57, PDE4A, LINC00940, ZFPL1, CDCA5, RERG-AS1, WDFY1, ESR1, TRDV3, FAABTP,
SDHD, TIMM8B, IL20RB, LINC01985, RNU6-406P, MCCD1, DUSP12, RNU7-123P, MIR2117, MAL2, SSC4D, MIR2117HG, TRIO, LINC02258, GTF2I, KCNJ5-AS1, MIR6724-1, PRSS23, IFT81, RN7SL762P, FCRLB, LINC02398, MIR2277, CEACAM19, CHI3L2,
RNU6-971P, HCN3, TM7SF2, LILRB1-AS1, RNU6-800P, NSMCE1, UQCC3, RN7SKP116, SBF2, SPATA13-AS1, LINC01094, ZSCAN20, RN7SKP227, EIF3F, RNU6-1248P, RN7SL846P, CLK2, RNA5SP444, RN7SL836P, PRKCA, TRDD2, TRAJ61, PGLYRP1, IFIT3, LBHD1,
TRDD1, MALAT1, TRAJ59, TSC22D3, DEDD, RNA5SP292, ISLR, CGRRF1, RNU6-263P, TRAJ58, NOL11, NCBP2L, THBS3, ZNHIT2, CEACAM16, TRAJ57, NLRP10, C2CD4A, POLRMT, MTX1, TRAJ56, MIR769, CDR1, ITPKB-IT1, SUCNR1,
ARFRP1, IL20RB-AS1, EML2, ZGPAT, CTAG1B, QPCTL, RNU6-1003P, SNRPD2, PPARG, DLEU2L, RN7SL34P, RNU6-997P, KCNJ1, ACOT9, FAM223A, ARAP1-AS2, MIR1181, PHC2, TRAJ54, UBXN1, DHX8, ZP3, TRAJ53, TRPC3, MRPL49,
PCNX1, FAU, WWC3-AS1, TOP2A, HECTD4, EML2-AS1, BCORL1, VPS13C, IL4R, APOH, RNU6-542P, CORO2A, TRAJ52, CASC23, MIR6724-2, FCRLA, MYLK3, ATF6, GJB1, MIR330, BEGAIN, LTA, ZFC3H1, LINC02086, GSK3B,
TRAJ50, RASGRP2, AADACL2-AS1, TOMM20L, B3GAT3, RNA5SP44, PLS3-AS1, TUB, TRAJ49, LINC02068, SEMG2, TRAJ48, GIMAP5, PLS3, TUBA1A, EPCIP, PVR, TNF, TNIP1, MIR6751, TMEM120B, TUBA1C, TNFRSF6B, NOD1, FGF22,
TRDV2, ITPKB-AS1, MIR3139, MIR4300HG, LINC02235, THAP2, TRAJ47, MIR4657, MIR604, IGFL4, C12orf76, LRRN4CL, C1QTNF9, TRAJ46, COL4A6, COL4A5, RNU4-50P, RNU6-5P, BNIP5, TRAJ45, RN7SL125P, GBP1, RN7SKP57, FAM223B, NAALADL1,
TRAJ44, PAXBP1-AS1, SYNJ1, LILRB1, DCLK3, SYVN1, DTX2, TRAJ43, GIMAP1-GIMAP5, RNY1P8, CABCOCO1, GIMAP1, PURB, GPX3, TNFSF10, TRAJ42, LINC00523, ARAP1-AS1, ERBIN, TMEM91, TRAJ41, RN7SL41P, LTB, RNF13, SAT1,
EML3, CAPN8, RNU6-893P, GAB1, ROM1, COX7A2, DDR2, LTBP3, TRAJ40, FGFBP1, ITGB1BP2, SNORA38B, TGFB1, CFLAR, LST1, CLDN34, HOXB7, TRAJ39, TRIM14, RNU6-242P, MRPS10, TMEM176A, TRAJ38, MIR196A1, PANK3,
TMEM176B, ADGRF4, RNU6-470P, CACNA1C, CCDC61, STEAP1B, COX15, TRAJ37, RN7SKP278, UTP14A, ZBTB20, MICB, SEMG1, STX8, CFAP52, OR10A3, TYK2, HNRNPUL1, TRAJ36, CNIH1, G6PD, CHN2, RERG-IT1, CCDC33, HOXB-AS4,
MIR92B, DLAT, PPIA, TRAJ35, EBF1, MIR3650
